Beutenbergia cavernae DSM 12333: curated Gene Ontology annotations
Source: UniProt-GOA
Evidence codes: ISS sequence or structural similarity

glycerol metabolic process (biological process, GO:0006071)
- glpK (Glycerol kinase): involved in, ISS

glycerol kinase activity (molecular function, GO:0004370)
- glpK: enables, ISS
